Organism: Homo sapiens
Source: Orphanet rare diseases and associated genes

Associated genes (1):
- SLC30A9 (solute carrier family 30 member 9): disease-causing germline mutation(s) (loss of function), PMID:28334855

Disease: Psychomotor regression-oculomotor apraxia-movement disorder-nephropathy syndrome
A rare genetic disease characterized by onset of neurological deterioration in the first two years of life, progressing to severe intellectual disability, profound ataxia, mild dyskinesia, axial hypotonia, camptocormia, and oculomotor apraxia. Some patients also develop nephropathy with features of tubulointerstitial nephritis, hypertension, and a tendency for hyperkalemia.
Identifier: ORPHA:505242
Parent terms: is a Disorder of zinc metabolism and transport; is a Neurometabolic disease; is a Genetic neurodegenerative disease; is a Genetic renal tubular disease; is a Oculomotor apraxia; is a Rare neurodegenerative disease; is a Rare renal tubular disease
